Organism: Aspergillus nidulans FGSC A4
Source: Gene Ontology annotations
Aspect: molecular function
Evidence codes: IBA biological aspect of ancestor; IEA electronic annotation

Genes annotated directly (1):
- erg12: enables, IBA; IEA

GO term: mevalonate kinase activity
Catalysis of the reaction: (R)-mevalonate + ATP = (R)-5-phosphomevalonate + ADP + 2 H+.
Identifier: GO:0004496
Parent terms: is a kinase activity; is a phosphotransferase activity, alcohol group as acceptor
